Organism: Homo sapiens
Source: Enrichr library Enrichr Submissions TF-Gene Coocurrence
Set type: genes that most often occur with a transcription factor in gene lists submitted by users
Resource: http://amp.pharm.mssm.edu/Enrichr

Genes (299):
ABCA1, ABLIM1, ADAM19, ADGRG1, ADGRL2, AFF3, ALCAM, ALDH1A1, AMIGO2, ANGPT1, ANK1, ANK3, ARHGEF3, ARID5B, ARL4C, ATP1B1, ATP8A1, ATXN1, AURKB, AUTS2, BACH2, BASP1, BCAT1, BCL11A, BCL11B,
BCL2, BHLHE40, BMP2, BMPER, BTG2, CA2, CADM1, CADPS2, CCN1, CCN2, CCND2, CD200, CD36, CD44, CD74, CD83, CDH11, CDH2, CDK14, CDK6, CDKN1A, CELF2, CELSR1, CHD6, CHD7,
CHN2, CHST11, CITED2, CLU, COL5A1, CPA4, CRIM1, CXCL10, CXCL12, CXCR4, CYP1B1, CYRIA, DACH1, DAPK1, DCLK1, DDAH1, DDIT4, DDR2, DHRS3, DLC1, DOCK10, DPP4, DPYSL2, DPYSL3, DUSP1,
DUSP10, DUSP4, DUSP5, DUSP6, EBF1, EFNA5, EFNB2, EGLN3, EGR1, EGR2, ELMO1, ELOVL6, ENC1, ENPP2, EPAS1, EPHA4, EPHB1, ETS1, ETV1, FAT4, FBN1, FBN2, FBXO32, FGFR1, FGFR2,
FKBP5, FLRT2, FLRT3, FN1, FOS, FOXP1, FST, FYN, FZD9, GAS7, GFRA1, GNG2, HDAC9, HHAT, HMGA2, HOOK1, HOOK2, ID2, ID3, ID4, IGFBP2, IGFBP3, IGFBP5, IL7R, IQGAP2,
IRS2, ITGA4, ITGA6, ITM2C, JAG1, JUN, KCNMA1, KCTD12, KIF26B, KIF5C, KIT, KLF12, KLF4, LEF1, LGALS12, LGALSL, LIFR, LPAR1, LPP, LRIG1, LTBP1, MAF, MAFB, MAP2, MATN2,
MECOM, MEF2C, MEIS1, MEIS2, MEST, MGLL, MKI67, MLF2, MME, MN1, MRTFA, MTSS1, MYC, MYLK, NAV2, NCALD, NCAM1, NCOA3, NDRG1, NEDD4L, NEDD9, NEGR1, NELL2, NFIA, NFIB,
NIBAN1, NR2F2, NR4A2, NRCAM, NREP, NRG1, NRP1, NRP2, NRXN1, NT5E, NTM, NTRK2, PAG1, PBX1, PCDH7, PCDH9, PCDHB16, PDE4B, PDE4D, PDGFC, PDK4, PDPK1, PDZRN3, PHLDA1, PIK3R1,
PKN1, PLCB1, PLCB4, PLK2, PLPP3, PLXDC2, PLXNA2, PLXNC1, PMAIP1, PMEPA1, PRDM1, PRG2, PRICKLE1, PRKAR2B, PRKCA, PRKCB, PRKCQ, PRSS23, PSAT1, PTN, PTP4A3, PTPRD, PTPRM, PXDN, RARB,
RASGRP1, RASSF2, RCAN2, RELN, RETREG1, RGS2, RIPOR2, ROBO1, ROBO2, RORA, RRM2, RUNX1T1, S1PR1, SATB1, SEL1L3, SEMA3A, SEMA3C, SEMA5A, SEMA6D, SERPINB8, SERPINE2, SETBP1, SFRP1, SGK1, SLC2A3,
SLC7A11, SLC8A1, SLCO3A1, SLIT2, SMARCA2, SMIM29, SNTB1, SOCS2, SORBS2, SORL1, SOX4, SOX5, SPOCK1, ST6GAL1, ST8SIA4, STXBP6, SULF1, SULF2, SYT1, TCF4, TENT5C, TGFB2, TGFBI, TGFBR2, TGFBR3,
THBS1, TIAM1, TIMP3, TINAGL1, TLE1, TLE4, TNFAIP3, TNIK, TNS3, TRIB2, TRPS1, TSHZ3, TXNIP, VAV3, VCAM1, VCAN, VLDLR, VSIG2, WNT5A, XYLT1, ZBTB16, ZBTB20, ZEB2, ZFHX3

Gene list: TOX
